Organism: Homo sapiens
Source: Gene Ontology annotations
Aspect: biological process
Evidence codes: IDA direct assay

Shown not to apply (1):
- USP17L6P (ubiquitin specific peptidase 17 like family member 6, pseudogene): involved in, IDA PMID:17109758

Further genes annotated to more specific terms (37):
- BOK (BCL2 family apoptosis regulator BOK)
- CARM1 (coactivator associated arginine methyltransferase 1)
- CARTPT (CART prepropeptide)
- CAST (calpastatin)
- CFLAR (CASP8 and FADD like apoptosis regulator)
- EIF2S1 (eukaryotic translation initiation factor 2 subunit alpha)
- GSN (gelsolin)
- H19 (H19 imprinted maternally expressed transcript)
- IL6 (interleukin 6)
- ISL1 (ISL LIM homeobox 1)
- JAK2 (Janus kinase 2)
- KRT8 (keratin 8)
- MDK (midkine)
- MIR182 (microRNA 182)
- MIR4516 (microRNA 4516)
- MIR675 (microRNA 675)
- NEUROD1 (neuronal differentiation 1)
- NPC1 (NPC intracellular cholesterol transporter 1)
- NUPR1 (nuclear protein 1, transcriptional regulator)
- PIAS4 (protein inhibitor of activated STAT 4)
- PKHD1 (PKHD1 ciliary IPT domain containing fibrocystin/polyductin)
- PLA2G1B (phospholipase A2 group IB)
- PLA2R1 (phospholipase A2 receptor 1)
- PPARA (peroxisome proliferator activated receptor alpha)
- PRKAA1 (protein kinase AMP-activated catalytic subunit alpha 1)
- PRKAA2 (protein kinase AMP-activated catalytic subunit alpha 2)
- RB1 (RB transcriptional corepressor 1)
- SERPINB13 (serpin family B member 13)
- SFRP4 (secreted frizzled related protein 4)
- SRSF6 (serine and arginine rich splicing factor 6)
- TCF7L2 (transcription factor 7 like 2)
- TIA1 (TIA1 cytotoxic granule associated RNA binding protein)
- USP17L24 (ubiquitin specific peptidase 17 like family member 24)
- WFS1 (wolframin ER transmembrane glycoprotein)
- YAP1 (Yes1 associated transcriptional regulator)
- ZFP36 (ZFP36 zinc finger CCCH-type)
- ZFP36L1 (ZFP36 like 1 zinc finger CCCH-type)

GO term: regulation of epithelial cell apoptotic process
Any process that modulates the frequency, rate or extent of epithelial cell apoptotic process.
Identifier: GO:1904035
Synonyms: regulation of epitheliocyte apoptotic process
Parent terms: is a regulation of apoptotic process
Regulates: regulates epithelial cell apoptotic process
Child terms with annotated genes: regulation of keratinocyte apoptotic process (7); regulation of hepatocyte apoptotic process (8); negative regulation of epithelial cell apoptotic process (19); positive regulation of epithelial cell apoptotic process (15); regulation of podocyte apoptotic process (2); regulation of granulosa cell apoptotic process (1); regulation of type B pancreatic cell apoptotic process (9)
